Organism: Homo sapiens
Source: ChEA3 tissue library, skin
Content: genes co-expressed with the factor in samples of this tissue

Co-expressed genes (300):
TNS4, SACK1H, EFNB1, GJB3, SPINT1, ITPR3, ITGB4, TMEM102, CEP170B, ST14, NHSL3, PLEKHG3, ELMO3, ADAM15, ARHGEF5, ETS2, JUNB, CBLC, PLCH2, BAIAP2, MARK2, SDC1, BNC1, SACK1G, COL17A1,
CAPN1, SEMA3F, BCR, SSH3, DDR1, MICALL1, GNA15, CDH3, PKP3, CLUH, MFSD2A, DUSP7, RPS6KA1, LAMA5, RTKN, IRF6, BAIAP2L1, PER1, SH3BP1, NOTCH1, JAG2, PLXNA2, CLSTN1, PAK6, MINK1,
LAD1, MST1R, LRRC8A, ARHGEF34P, CELSR1, SOX15, JUP, CNKSR1, C1orf116, ITPKC, OPLAH, CARD10, DDIT4, SEMA4B, TMEM63B, MDFI, CNOT12, SFN, TMBIM1, LSR, DAB2IP, STXBP2, INAVA, DVL1, PPP1R13L,
AC093162.5, EPS8L2, ESRRA, SPINT2, TTLL12, ARHGEF16, KRT5, PROSER2, MFN2, AXIN1, FERMT1, LIMK2, SCRIB, TJP2, SRMS, NAPRT, OGDH, DOK7, LAMB3, ARRDC1, MKNK2, ITPRIP, MICAL2, S100A14, EHD4,
ZNF598, ITGA3, EPHA2, PTPRF, TBC1D2, CDCP1, PACSIN3, CH507-42P11.8, MISP, EPHB4, SLC7A5, HIP1R, ARHGEF18, FLNB, HAS3, ADAM8, SMURF1, FLII, IRX4, F2RL1, DLL1, PTK2B, COL4A6, ENTPD2, ALS2CL,
FURIN, TICAM1, KLF16, SLC20A2, MROH6, ZBTB7B, NECTIN1, PWWP2B, IL4R, GRB7, GALNT18, FSCN1, SERINC2, CITED4, ZDHHC5, ARTN, SREBF2, KIAA0040, GALNT3, COL7A1, MAOA, DNAJC5, ALDH4A1, OVOL2, RASSF7,
TRIM29, PITPNM3, VAV2, KRT17, RP11-5A19.5, CDH1, VPS37B, AGRN, SREBF1, AJUBA, PKP2, HSF1, MAP7D1, DEF6, WNT7A, TMEM61, ESRP2, TOLLIP, SBF1, CDC42BPG, KHNYN, PC, FGFBP1, ERF, PHRF1,
AMN, SLC38A5, MTA2, CLTB, CRYBG2, KLF13, TMEM63C, HK1, GPRC5C, FOXK2, WNT7B, TACSTD2, S100A16, BCL2L1, ARHGEF4, RP11-47G11.2, CYP2D8P, MYO18A, AREG, PRKCZ, NHERF1, PLEK2, KCTD11, GIPC1, FAT2,
WRNIP1, TOM1L2, MBD1, PRRG2, ZNF385A, TNFRSF21, DNAJB1, CAMSAP3, IL36R, GJB4, AHNAK2, TRABD, SH3TC1, NCK2, LLGL2, GRK2, ZNF185, ANXA3, DOCK6, NBEAL2, TRAF7, EFHD2, KRT8, EPHB3, PTHLH,
DIAPH1, RXRA, SLC3A2, RNF126, THBD, REXO1, IFFO2, PLEKHG5, UGT1A6, GIT1, PTPN1, TGFA, TCF20, UBAP1, HBEGF, TNFRSF10A, IL1A, PLCB3, TNFAIP3, PLEC, KDF1, LIPG, MID1IP1, GLTPD2, PPL,
DGCR2, RTN4R, JOSD1, NDE1, RTN4RL1, ZBED2, PXN, AGAP3, PLEKHN1, TRIB3, HR, RAP1GAP2, EGFR, BHLHE40, WNT3A, BICD2, NRARP, SPATA2L, ATP13A2, MMP28, PMEPA1, PI4K2A, CLDN7, TBL3, EVPL,
C22orf23, TSNARE1, RIPK4, BCAR3, SH2D5, ADIPOR1, ZC3H12A, DTX2, MAPKBP1, PKP1, SEC16A, FBXL16, PLXNB1, TSKU, SYNGR2, ANXA8, B3GNT3, SLC4A11, PTGFRN, LRP5, KDM6B, PDLIM1, REEP4, TMEM238, CHST15

Transcription factor: MYC (MYC proto-oncogene, bHLH transcription factor)
